Organism: Homo sapiens
Source: ChEA3 tissue library, urinary
Content: genes co-expressed with the factor in samples of this tissue

Co-expressed genes (300):
HMBOX1, GANC, TULP4, TAF1, PTEN, RP11-252A24.2, TAOK1, ACVR2A, DIS3L2, USP3, LRTM1, TTBK2, MAPKBP1, CELF4, MINAR2, CREB1, FBXL13, ZNF518A, KIF27, TMEM260, RP11-1023L17.1, CCBE1, AC002429.5, NFATC3, LILRB1,
NBPF12, AKAP13, ZNF154, CC2D2B, BAZ2B, UHRF2P1, RIC1, SEZ6, NBPF1, POLR1HASP, DOCK1, TTLL5, FFAR2, ARID2, SDHAP1, ZNF652, PDXDC2P, ARMCX4, RAD52, VDAC1P8, HERC1, CACNB2, STX17, EIF4BP5, R3HDM2,
RIC8B, SETMAR, INSL6, TPTEP1, FABP5P3, NUTM2B, ZRANB1, ZNF140, INO80D, BMS1P2, FDPSP7, ZFP90, OR8B5P, DIP2C-AS1, FOXN3, MAGI2, PARGP1, ZNF808, ROCK1, LRRC37BP1, CCDC180, SLC7A4, NOTCH2NLA, GUSBP1, CSNK1G1,
STXBP4, NUTM2D, ZNF333, AC006116.20, BRD10, SMG1P6, AF011889.5, RPS3AP46, TRIM17, ATF7, FBXW8, ZNF586, RP11-381O7.3, ZNF133, DTWD1, ZNF717, LIMD1, ZNF718, RP11-574E24.3, ZNF608, RP5-1021I20.4, FAM231D, LONP2, ZNF141, KAT6B,
GHRL, ZNF280D, SPDYE5, ZNF611, NBPF9, SEC63P2, ZNF564, RP11-295P9.13, ADAM20, GRM3, EIF4ENIF1, TBR1, PDPR, GPATCH2L, ZNF160, ASXL3, ANKRD20A5P, UBE2L4, HLA-L, MLLT10, NAALADL2, NBPF26, ENOX1, ZNF337, GUCY2C,
ERCC6L2, MCTP2, TPTE2P5, AC024560.3, AC007875.2, HMGN2P35, SEPTIN7P6, KCNIP2, TNRC6B, DNAJB13, ULK4, KMT2C, RP13-33H18.1, SMIM8, ASH1L, BMS1P4, CSPG4P10, RRN3P3, SLX4IP, SUGT1, RPL23AP11, ZNF699, PDGFA, MGAM2, PPIE,
YPEL4, STXBP5, CHD9, ZNF638, RREB1, UHRF2, TMF1, LINC00431, ADAM20P1, RAB11FIP1P1, RRN3P2, ZNF417, ZNF292, RP11-705C15.2, MLYCD, EPC1, RP11-353N4.5, TRIM38, ZC3H12B, SPDYE1, TRIOBP, RP11-497H16.7, PRDM11, SRGAP2B, RP11-458D21.5,
RP11-23J18.1, ZNF688, GUSBP9, RP11-350G24.2, ZNF407, RP11-574K11.31, TAS2R12P, HYDIN2, ZCCHC7, POM121L9P, ZNF573, RBFOX1, ADGRD1, AGAP4, TSSK1B, GS1-114I9.3, WDFY3, RP11-848G14.2, RP11-98J23.2, CTTNBP2NL, SIAH1, FGF10, TIAL1, ANOS2P, CACNA1C,
KHDRBS2, EIF2AK3, KCTD16, RP11-428P16.3, EFR3B, RSU1P3, AGAP5, RAB40A, ADNP, DCP1A, GUSBP4, CCDC150P1, CEP164P1, PLGLB1, FGF8, TTC6, LARGE1, CD99P1, WDR7, RP11-17M15.2, RP5-1173I20.1, HNRNPA1P76, CICP14, RPL7P52, ERCC4,
PIK3R6, DISC1, PIK3C3, AL365273.1, ADCY10P1, KLHL42, RP11-231C14.6, XYLT2, ADAD2, ENPP7P1, KIF28P, ZNF701, PPP2R2D, NKAPP1, ZC3H6, TSHZ2, RP4-777O23.3, MTHFD2P1, RP11-697N18.3, MLH3, UBE2L2, RP11-98L12.2, ZNF236, RP11-495P10.10, RP11-206L10.8,
PFN1P4, MTERF1, BMS1P3, KIZ, ZNF512, ZNF727, RP11-472I20.5, PRR13P2, CTC-295J13.3, OR2C3, AC092835.2, YTHDF3, CTD-2547E10.6, FRG1HP, SMG1P1, ANTXRLP1, NBPF11, ZBTB32, NAV1, LMO3, RALGAPA1, OR52H2P, RP11-301M17.1, FAM76A, BMS1P17,
ZNF816, L3MBTL1, RPS3AP34, HCG22, CDR1, OR7E13P, ZNF550, HEATR4, JRK, RP11-43F13.1, AC009120.3, PFN1P8, BLTP1, BIRC6, RP11-403I13.4, CSPG4P13, PFN1P2, RFX3, HMGN2P38, MED13L, CYP4F29P, MOSMO, RP11-236F9.2, AP000769.1, CLASP1

Transcription factor: ZNF462 (zinc finger protein 462)
